Familial Atrial Fibrillation 17
Homo sapiens, Rat Genome Database disease ontology annotations

Identifier: DOID:9002990
Synonyms: ATFB17
Parent terms: is a familial atrial fibrillation; is a long QT syndrome 10
Evidence codes: IAGP association of genotype and phenotype

Genes annotated directly (1):
- SCN4B (sodium voltage-gated channel beta subunit 4): IAGP from ClinVar
